Organism: Homo sapiens
Source: Enrichr library Rare Diseases GeneRIF ARCHS4 Predictions
Set type: genes associated with a disease
Resource: https://www.ncbi.nlm.nih.gov/gene/about-generif

Genes (200):
ABCA2, ABL1, ABR, ACAP3, ACTN4, ADAM15, AGAP3, AKT1, AKT1S1, ANAPC2, ANKRD52, AP1B1, AP2B1, AP2M1, AP3D1, APH1A, APLP2, APP, ARF3, ARFGAP1, ARHGEF11, ARHGEF2, ARL8A, ATN1, ATXN2L,
ATXN7L3, BAG6, BCAR1, BCL2L2, BLTP2, BSG, BTBD2, CALM3, CALR, CAPNS1, CARM1, CCAR2, CD81, CDC42BPB, CDC42EP1, CENPB, CEP170B, CHMP4B, CHPF, CHPF2, CIC, CLCN7, CLIP2, CLPTM1, CLUH,
CNOT12, CRTAP, CTIF, CTNNA1, CUEDC1, CYFIP1, DAB2IP, DAPK3, DCTN1, DNAJB2, DNAJC5, DVL1, DVL3, DYNLL2, EIF4G1, ERF, FAM168A, FAM168B, FAM20C, FBXL19, FLII, GAA, GALNT2, GANAB, GAS2L1,
GDI1, GIPC1, GIT1, GNB1, GNB2, GNL1, GPC1, GPR107, GRINA, GSK3A, HDLBP, HNRNPUL1, HNRNPUL2, INF2, INPPL1, INTS1, KDM5C, KHSRP, KLC2, KLF16, LAMP1, LASP1, LMNA, LONP1, LRP1,
LRRC59, MAN1B1, MAP4, MEGF8, MGAT1, MGAT4B, MINK1, MLLT1, MMP14, MOGS, MPRIP, MTSS2, MYH9, MYO1C, NACC1, NACC2, NAGLU, NCOR2, NCS1, NDST1, NELFB, NEURL4, NFE2L1, NIBAN2, NOMO1,
NOP9, NUCB1, P4HB, PDXK, PIP5K1C, PKM, PLEKHM2, PLXNB2, PNPLA6, PPP1R12C, PPP1R9B, PPP3R1, PRKACA, PRKCSH, PRPF19, PRRC2A, PSAP, PTPA, PTPN23, RAB11FIP5, RAB1B, RAB35, RAB5C, RAD23B, RANGAP1,
RNF187, RPS6KA4, RUSF1, SBF1, SCAF1, SCRIB, SDF4, SEC61A1, SELENON, SENP3, SH3BP5L, SIN3B, SIRPA, SKI, SLC27A4, SLC39A7, SLC4A2, SMG5, SPTAN1, STRN4, SUPT5H, SUPT6H, SURF4, SZRD1, TAOK2,
TBC1D9B, TFE3, TIMP2, TMEM184B, TMEM259, TMEM63B, TNPO2, TOLLIP, TOM1L2, TPCN1, TPD52L2, TRAF7, TTYH3, U2AF2, UBA1, UPF1, USF2, USP5, WDR1, XAB2, YKT6, YWHAG, ZC3H7B, ZDHHC5, ZNF865

Gene list: Pick's disease
